microRNA set: Hypertrophic cardiomyopathy
Species: Homo sapiens
Database: miEAA, MNDR precursor

microRNAs (145):
- hsa-mir-1302-2
- hsa-mir-181a-1
- hsa-mir-1302-7
- hsa-mir-181b-2
- hsa-mir-218-2
- hsa-mir-196a-2
- hsa-mir-378d-1
- hsa-mir-16-2
- hsa-mir-24-2
- hsa-mir-3130-2
- hsa-mir-24-1
- hsa-mir-1302-8
- hsa-mir-1302-3
- hsa-mir-27b
- hsa-mir-125b-1
- hsa-mir-1285-2
- hsa-mir-512-1
- hsa-mir-513a-1
- hsa-mir-135a-1
- hsa-let-7a-1
- hsa-mir-16-1
- hsa-mir-941-1
- hsa-mir-181b-1
- hsa-mir-103b-2
- hsa-mir-19b-1
- hsa-mir-23b
- hsa-let-7a-2
- hsa-mir-19b-2
- hsa-mir-153-1
- hsa-mir-30c-1
- hsa-mir-550a-1
- hsa-mir-1302-4
- hsa-mir-1302-5
- hsa-let-7d
- hsa-mir-548a-3
- hsa-mir-521-1
- hsa-mir-329-1
- hsa-mir-26a-2
- hsa-mir-199a-1
- hsa-mir-105-1
- hsa-mir-30c-2
- hsa-mir-512-2
- hsa-mir-7-3
- hsa-mir-320d-1
- hsa-mir-155
- hsa-mir-150
- hsa-let-7a-3
- hsa-mir-376a-1
- hsa-mir-29a
- hsa-mir-214
- hsa-mir-514a-1
- hsa-mir-1-2
- hsa-mir-3179-1
- hsa-mir-329-2
- hsa-mir-199a-2
- hsa-mir-548d-2
- hsa-mir-195
- hsa-mir-29b-2
- hsa-mir-514a-3
- hsa-mir-103a-2
- hsa-mir-550a-3
- hsa-mir-516b-2
- hsa-mir-208a
- hsa-mir-550a-2
- hsa-mir-3179-3
- hsa-mir-194-1
- hsa-mir-105-2
- hsa-mir-550b-1
- hsa-mir-101-1
- hsa-mir-450a-1
- hsa-mir-135a-2
- hsa-mir-378d-2
- hsa-mir-196a-1
- hsa-mir-941-3
- hsa-mir-26a-1
- hsa-mir-515-2
- hsa-mir-124-2
- hsa-mir-1302-1
- hsa-mir-548a-2
- hsa-mir-9-3
- hsa-mir-526a-1
- hsa-mir-101-2
- hsa-mir-1233-1
- hsa-mir-513a-2
- hsa-mir-320c-2
- hsa-mir-129-1
- hsa-mir-1285-1
- hsa-mir-509-1
- hsa-mir-941-4
- hsa-mir-1-1
- hsa-mir-7-1
- hsa-mir-518a-2
- hsa-let-7f-1
- hsa-mir-519a-2
- hsa-mir-548a-1
- hsa-mir-320b-2
- hsa-mir-125b-2
- hsa-mir-138-2
- hsa-mir-320d-2
- hsa-mir-515-1
- hsa-mir-516a-2
- hsa-mir-9-1
- hsa-mir-9-2
- hsa-mir-516b-1
- hsa-mir-128-1
- hsa-mir-509-2
- hsa-mir-519a-1
- hsa-mir-550b-2
- hsa-mir-103b-1
- hsa-mir-548d-1
- hsa-mir-138-1
- hsa-mir-133a-2
- hsa-mir-320c-1
- hsa-mir-194-2
- hsa-mir-509-3
- hsa-mir-128-2
- hsa-mir-376a-2
- hsa-mir-124-1
- hsa-mir-514a-2
- hsa-mir-516a-1
- hsa-mir-133a-1
- hsa-mir-92a-1
- hsa-mir-129-2
- hsa-let-7f-2
- hsa-let-7b
- hsa-mir-1233-2
- hsa-let-7c
- hsa-mir-23a
- hsa-mir-320b-1
- hsa-mir-450a-2
- hsa-let-7e
- hsa-mir-3130-1
- hsa-mir-218-1
- hsa-mir-7-2
- hsa-mir-21
- hsa-mir-124-3
- hsa-mir-521-2
- hsa-mir-153-2
- hsa-mir-526a-2
- hsa-mir-29b-1
- hsa-mir-103a-1
- hsa-mir-1302-6
- hsa-mir-3179-2
- hsa-mir-92a-2
- hsa-mir-518a-1
